Organism: Rattus norvegicus
Source: Rat Genome Database disease ontology annotations
Evidence codes: ISO sequence orthology

Genes annotated directly (1):
- Fto (FTO, alpha-ketoglutarate dependent dioxygenase): ISO from CTD; ISO from ClinVar PMID:19833892 | susceptibility, ISO from OMIM

Disease: Growth Retardation, Developmental Delay, Coarse Facies, and Early Death
Identifier: DOID:9003081
Synonyms: GDFD; GROWTH RETARDATION, DEVELOPMENTAL DELAY, AND FACIAL DYSMORPHISM; LETHAL POLYMALFORMATIVE SYNDROME, BOISSEL TYPE
Parent terms: is a Failure to Thrive; is a Facies; is a Multiple Abnormalities; is a Dwarfism; is a Developmental Disabilities
